Organism: Homo sapiens
Source: Enrichr library Rummagene signatures
Set type: gene sets mined from supplementary tables of open-access papers
Resource: https://rummagene.com/

Labelled up (1334):
AACS, AAGAB, AARS1, AATF, ABCA1, ABCA9, ABCC5, ABCD3, ABCE1, ABHD13, ABHD15, ABI1, ABLIM2, ACACA, ACADL, ACER3, ACO1, ACOT9, ACSL3, ACSL5, ACTC1, ACTG1, ACTN2, ACTR3B, ACTR8,
ACVR1C, ADAM10, ADAMTS1, ADAT1, ADCK2, ADH1A, ADH1B, ADH1C, ADIPOQ, ADIPOR1, ADNP2, ADPRH, ADPRS, AFF4, AGFG1, AGPAT5, AHI1, AIMP1, AJUBA, AK2, AKR1A1, ALG2, ALG5, ALG6, ALG8,
ALKBH2, ALKBH3, ALPK3, AMMECR1, AMOTL1, AMPD3, ANAPC10, ANAPC5, ANGEL1, ANGEL2, ANGPT2, ANGPTL1, ANKFY1, ANKHD1, ANKHD1-EIF4EBP3, ANKRD10, ANKRD2, ANKRD28, ANKRD44, ANKRD49, ANP32B, ANTXR2, AP3B1, APBA3, APEX1,
API5, APMAP, APOL6, APOLD1, APPBP2, AQR, AREG, ARF1, ARHGAP12, ARHGAP17, ARHGAP19, ARHGAP24, ARHGAP36, ARHGEF7, ARID2, ARMCX1, ARMCX4, ARPC3, ARPP21, ARSG, ASAH2, ASCC3, ASTN2, ATE1, ATF6,
ATF7IP, ATG2B, ATG4A, ATIC, ATMIN, ATOH8, ATP2B1, ATP6V0A2, ATP6V1B2, ATP6V1C1, ATP7A, ATP8B1, ATP9B, ATR, AUTS2, AVEN, AXIN2, AZI2, B3GALNT2, B3GNT5, BACE1, BACH1, BANP, BAZ1A, BBS10,
BCAP29, BCAR3, BCL2L2, BCL6, BEST3, BET1L, BEX1, BEX2, BIRC3, BIRC8, BLCAP, BLOC1S5, BLTP3B, BLVRA, BLZF1, BMAL1, BORCS8, BPNT2, BRAF, BRD3OS, BRPF1, BTD, BTF3, BTG1, BUD13,
BZW1, C1RL, CACHD1, CAMLG, CAP2, CAPRIN2, CARS1, CASP7, CAST, CBFB, CBR1, CBX4, CCDC18, CCDC34, CCDC50, CCDC6, CCDC66, CCDC91, CCN1, CCNC, CCNDBP1, CCNK, CCNL1, CCNQ, CCNT2,
CCPG1, CCSER2, CCT5, CCT6A, CCT8, CD2BP2, CD55, CDC27, CDC40, CDC42EP3, CDK17, CDK2, CDKL3, CDKN1A, CDKN2A, CDKN2AIP, CDKN2B, CDV3, CDYL, CEBPA, CEBPG, CEBPZ, CELF2, CEP120, CEP192,
CEP76, CEP85L, CERS2, CERT1, CES3, CFAP298, CFAP36, CFAP58, CFAP61, CFAP97, CFLAR, CGRRF1, CHAF1B, CHCHD7, CHD1L, CHD9, CHERP, CHFR, CHMP1B, CHMP2A, CHMP2B, CHMP5, CHPT1, CHRNA1, CHUK,
CIAPIN1, CIRSR, CKAP5, CLASP1, CLCN5, CLCN6, CLGN, CLIP1, CLIP4, CMTM7, CNDP2, CNOT10, CNOT2, CNOT9, COCH, COG1, COMMD2, COPA, COPB1, COPB2, COPS3, CORO1A, CORO2B, CPD, CPEB4,
CPM, CPSF3, CPSF6, CREBZF, CREG1, CRELD2, CREM, CRK, CROT, CRYZL1, CSDE1, CSE1L, CSNK1A1, CSNK2A2, CSTF3, CTDSPL2, CTNNAL1, CTPS1, CTSB, CUL4B, CXCR4, CYB5A, CYRIA, DAP3, DAPK3,
DCAF13, DCLRE1A, DCLRE1C, DCP1A, DCPH1, DCTN4, DDB1, DDB2, DDOST, DDRGK1, DDX11, DDX11L8, DDX12P, DDX18, DDX20, DDX21, DDX39A, DDX55, DDX59, DEF8, DENND10, DENND10P1, DENND5B, DEPDC7, DERL1,
DERL2, DGAT2, DHCR24, DHDDS, DHRS7B, DHX33, DHX40, DHX57, DHX9, DIAPH1, DIDO1, DIP2B, DIS3, DKC1, DLG1, DLG5, DMXL2, DNAAF9, DNAJA2, DNAJB11, DNAJB9, DNAJC10, DNAJC14, DNAJC2, DNAJC27,
DNAJC5, DNASE1L1, DNASE2, DNMT1, DNTTIP1, DNTTIP2, DONSON, DOP1A, DPF2, DPP3, DPY19L3, DRAM2, DTD1, DUSP18, DUSP4, EAPP, EBF2, EBNA1BP2, ECHDC3, EEA1, EED, EEF1A1, EEF1A1P5, EEF1E1, EFCAB7,
EFTUD2, EGFR, EGLN1, EGLN3, EHBP1, EHD1, EIF1, EIF2A, EIF3A, EIF3B, EIF3D, EIF3E, EIF3H, EIF3I, EIF3J, EIF3L, EIF3M, EIF4A1, EIF4ENIF1, ELAC1, ELAC2, ELL2, EMC8, ENC1, ENDOD1,
ENOX1, ENPEP, EOGT, EOLA1, EOLA2, EP400, EPS8, ERAP1, ERLIN1, ERO1A, ERP44, ERRFI1, ESF1, ESYT2, ETF1, ETNK1, ETNPPL, ETS2, EVA1C, EXOC2, EXOSC10, EXOSC3, EXOSC6, EXOSC8, EXOSC9,
EZH2, FABP4, FADS1, FAM114A2, FAM120A, FAM13A, FAM149B1, FAM174B, FAM177A1, FAM204A, FAR1, FARSB, FASTKD2, FAXDC2, FBL, FBLN5, FBXO22, FBXO30, FBXO38, FBXW5, FDXR, FGGY, FILIP1, FIP1L1, FKBP15,
FLVCR1, FMR1, FNIP2, FOCAD, FOXJ2, FOXO1, FOXP2, FRG1, FRMD4A, FRYL, FSD1L, FST, FTSJ1, FUBP1, FYTTD1, FZD3, G2E3, G3BP2, GABPA, GADD45A, GALNT10, GALNT15, GAPVD1, GART, GATAD1,
GCC1, GCFC2, GDAP1, GDI2, GEMIN5, GFOD1, GGA3, GGH, GIT2, GLRB, GLUL, GMPR2, GNAL, GNAQ, GNL2, GNL3, GNS, GOLGA4, GOLGA5, GON4L, GOPC, GORASP2, GOSR2, GPALPP1, GPAM,
GPATCH1, GPATCH2, GPBP1L1, GPCPD1, GPHRA, GPHRB, GPKOW, GPR155, GRAMD2B, GRK3, GSPT1, GSS, GSTCD, GTF2F1, GTF3C3, GTPBP4, GUCA1B, HABP4, HACD1, HACL1, HACL2, HAUS4, HEATR3, HEXB, HEY1,
HIF1A, HMGB2, HMGN3, HMGXB3, HNRNPAB, HNRNPH3, HNRNPLL, HOOK3, HPF1, HPRT1, HPS3, HPS5, HS3ST3B1, HSD17B12, HSPA12A, HSPA13, HSPA14, HTRA2, HYCC1, IDE, IFFO2, IFRD1, IGF2BP2, IGF2R, IK,
IL10RB, IL12RB2, IL31RA, IMMP2L, INO80D, INPP4B, INPP5F, INTS2, IPO5, IPO8, IRAK2, IRF2BP2, IRS2, ISOC1, ITFG1, ITIH4, ITSN1, ITSN2, JAML, JAZF1, JPT1, KANSL1, KANSL2, KARS1, KBTBD8,
KCNQ4, KCNQ5, KCTD18, KCTD2, KCTD20, KIAA1217, KIAA1671, KICS2, KIDINS220, KIF3A, KIF3B, KIF5B, KIZ, KLB, KLC2, KLF6, KLHDC10, KLHL2, KLHL36, KPNA2, KRCC1, KRR1, LAMA2, LAMC1, LARP6,
LAS1L, LBP, LCMT2, LDB2, LEMD3, LEPROTL1, LETMD1, LITAF, LIX1L, LMAN1, LMOD3, LPL, LPP, LRP2BP, LRP4, LRPPRC, LRRC32, LRRC58, LRRC59, LRRC8D, LRRFIP1, LRRN3, LSG1, LTBP2, LTBR,
LYSET, LYSMD4, LZTFL1, MACF1, MAEA, MAFF, MAGI2, MAK16, MAMDC2, MAMSTR, MAN1B1, MAOB, MAP3K2, MAP3K20, MAP3K4, MAP3K7, MAP3K7CL, MAP4K3, MAP4K5, MAP7D3, MAPK1, MAPK1IP1L, MAPRE2, MARK3, MAST4,
MAT2A, MATR3, MBD2, MBD6, MBTD1, MCM2, MCM5, MCMBP, MCOLN1, MCPH1, MCTS1, MDC1, MED17, MED19, MED29, MED8, MEIS2, MEST, METAP2, METTL22, METTL23, METTL3, METTL8, MFAP3, MIA3,
MICAL2, MIF4GD, MIGA1, MIIP, MIS12, MIS18A, MITD1, MKLN1, MKRN1, MKRN4P, MLIP, MMAA, MMD, MMP24, MON1B, MOSMO, MPHOSPH9, MPP7, MRAS, MRPL9, MRPS11, MSMO1, MSRB1, MT1X, MT2A,
MTF2, MTHFD1, MTMR1, MTPAP, MTSS1, MYF6, MYG1, MYH3, MYL12A, MYL12B, MYOZ2, MYPN, N4BP2L2, NAA25, NAP1L1, NAP1L5, NAPB, NBEAL1, NCEH1, NCOA1, NCOR1, NEDD9, NEK4, NELFE, NEU1,
NFATC2IP, NFKB1, NGLY1, NHLRC2, NIFK, NKAP, NLK, NNMT, NOA1, NOB1, NOC3L, NOL10, NOL7, NOLC1, NOP14, NOP2, NPAT, NPC1, NPL, NPM1, NPTX2, NR2C2, NRAS, NRBF2, NRDC,
NSMCE2, NSMCE4A, NSRP1, NSUN4, NTAQ1, NUDCD2, NUDT21, NUMB, NUP50, NUP93, NUSAP1, NXT1, OCRL, ODC1, ODF2L, ODR4, OFD1, OGA, OIP5, OPTN, ORC3, ORMDL2, OSBPL3, OSBPL6, OSBPL8,
OSR2, OSTM1, OTUD7B, P2RX5, PABPC1, PABPC3, PAFAH1B2, PALMD, PANK2, PANK3, PANX1, PAPOLA, PAPOLG, PAPPA, PARG, PAXBP1, PCK1, PCNA, PCNT, PDCD10, PDCD2, PDCD6IP, PDE4B, PDE4D, PDE4DIP,
PDE7A, PDGFC, PDLIM3, PDLIM5, PDP2, PDS5A, PDS5B, PDXDC1, PDXDC2P, PDZD8, PEDS1, PEDS1-UBE2V1, PERP, PEX11A, PEX11B, PEX3, PFKP, PHACTR4, PHIP, PHLDA1, PHOSPHO2, PIBF1, PIGC, PIGL, PIGM,
PIGS, PIK3C2A, PIK3CA, PIK3CB, PIK3R3, PIM1, PIR, PJA2, PKNOX1, PKP2, PLAA, PLAAT3, PLCE1, PLEKHA1, PLEKHB2, PLEKHF2, PLEKHM1, PLIN2, PLPBP, PLSCR4, PLXNA2, PM20D2, PMM1, PMP22, PNMA8A,
PNN, PNPLA8, POLK, POLR1B, POLR1C, POLR3C, POLR3E, POLRMT, POM121, POM121B, POM121C, POPDC1, POPDC2, POT1, PPAN, PPAN-P2RY11, PPCS, PPHLN1, PPP1CC, PPP1R14C, PPP1R3E, PPP2CA, PPP2R1B, PPP2R3C, PPP2R5A,
PPP4R1, PPWD1, PREP, PREPL, PRICKLE1, PRKAA1, PRKAR1A, PRKAR2B, PRKCA, PRKD3, PRMT5, PRP4K, PRPF38A, PRPF4, PRR11, PRTG, PRUNE1, PRXL2A, PRXL2C, PSMA7, PSMB7, PSMC1, PSMC2, PSMC5, PSMC6,
PSMD1, PSMD11, PSMD14, PSMD6, PSMD7, PSMD8, PSME1, PSMG2, PTAR1, PTDSS1, PTEN, PTGFR, PTK2, PTPRF, PTPRG, PTPRM, PUM1, PWP1, PXK, PYGB, QPCT, QRICH1, QTRT2, R3HDM1, RAB15,
RAB18, RAB22A, RAB3GAP2, RAC1, RADX, RAE1, RAI1, RALGAPA1, RAMAC, RAMACL, RAMP1, RASA3, RASSF4, RB1, RB1CC1, RBBP4, RBM12, RBM26, RBM28, RBM39, RC3H2, RCN2, RECQL, REPS1, REV3L,
RFC3, RGS2, RHBDD2, RHOBTB3, RIMKLB, RINT1, RIOK1, RIOK2, RIOK3, RIOX2, RIPOR1, RIPOR2, RMC1, RMDN2, RMND1, RNF114, RNF125, RNF149, RNF150, RNF20, RNF217, RNF31, RNMT, RNPEP, RNPS1,
RPA3, RPAP3, RPF2, RPL11, RPL14, RPL17, RPL19, RPL23, RPL24, RPL36A, RPL36AL, RPL37, RPL4, RPL6, RPLP1, RPN2, RPP38, RPS16, RPS17, RPS25, RPS6, RPS6KA5, RPS7, RPS8, RRAGC,
RRS1, RSL24D1, RSPRY1, RTCB, RTRAF, RTTN, RUVBL1, RYR3, SAAL1, SACM1L, SAE1, SANBR, SAR1B, SARNP, SASH1, SAXO6, SAYSD1, SBNO1, SCAF4, SCAMP1, SCAP, SCARB2, SCD, SCFD1, SCLY,
SCN3B, SCRIB, SCYL2, SDCBP, SEC11A, SEC16A, SEC23B, SEC23IP, SEC24A, SEC24B, SELENOI, SENP5, SEPSECS, SERINC1, SERINC3, SETD7, SF3A1, SF3A3, SF3B2, SFMBT2, SFR1, SHOC2, SIK2, SIK3, SIM1,
SIPA1L2, SIRAL2, SIX5, SKAP2, SLAIN2, SLBP, SLC10A3, SLC19A2, SLC22A3, SLC22A5, SLC25A32, SLC25A5, SLC26A2, SLC2A14, SLC2A3, SLC30A5, SLC30A7, SLC33A1, SLC35A3, SLC38A1, SLC38A2, SLC38A4, SLC41A3, SLC4A1AP, SLC66A2,
SLC71A1, SLC71A2, SLC7A2, SLC8A3, SLC9A6, SLCO3A1, SLF2, SLK, SLMAP, SMAD4, SMAP1, SMAP2, SMARCA4, SMC4, SMC5, SMIM3, SMNDC1, SMPDL3A, SMS, SMTNL1, SMYD2, SNAP23, SNAP29, SNN, SNRPA1,
SNX24, SNX5, SOCS6, SON, SORT1, SOX6, SOX9, SP110, SPAG9, SPATA7, SPCS1, SPG21, SPIDR, SPIRE1, SPTLC1, SQOR, SRFBP1, SRP72, SRPK1, SRSF1, SRSF10, SRSF8, SS18L2, STAG1, STAM,
STAT5A, STRIP2, STRN, STX12, STX17, STX3, STX6, STX7, SUPT16H, SUPT20H, SUPT7L, SURF4, SUSD6, SUZ12, SYNJ1, SYNPO2, SYTL3, SYVN1, TAF12, TAF1D, TAF7, TALDO1, TANGO2, TANK, TAOK3,
TASOR2, TAX1BP1, TBC1D12, TBC1D22B, TBCE, TBP, TCF12, TDRD3, TDRD7, TENT5A, TEX10, TF, TGFBR1, TGIF1, THOC5, THSD7A, THUMPD3, TIAM2, TIGD2, TIMP4, TM7SF3, TM9SF2, TMBIM4, TMCO1, TMED5,
TMED7, TMED7-TICAM2, TMEM100, TMEM127, TMEM135, TMEM138, TMEM14B, TMEM14C, TMEM14DP, TMEM14EP, TMEM209, TMEM237, TMEM248, TMEM267, TMEM38B, TMEM41A, TMEM43, TMEM59, TMEM68, TMF1, TMTC1, TNFRSF12A, TNFRSF1B, TNFRSF21, TNIK,
TNS3, TOR1A, TP63, TRAPPC10, TRAPPC11, TRAPPC13, TRAPPC6B, TRIM32, TRIM33, TRIM44, TRIM55, TRIP12, TRMT1, TRMT11, TRMT13, TRMT6, TSC22D1, TSEN15, TSHZ2, TSNAX, TSR1, TTC13, TTC19, TTC27, TTC28,
TTC39B, TTC9C, TTI1, TTLL11, TTLL7, TTPAL, TUBGCP5, TUG1, TUT7, TXNDC12, TXNDC9, U2SURP, UBA2, UBE2D3, UBE2F, UBE2J1, UBE2Q1, UBE2QL1, UBE2W, UBE2Z, UBE4A, UBLCP1, UBQLN2, UBR1, UBR7,
UBXN2B, UFM1, UFSP2, UGCG, UGGT2, UGP2, UGT3A1, UGT3A2, UNC119B, UNC50, UNK, USO1, USP25, USP32, USP33, USP34, USP39, USP54, USP6, USP8, UTP14A, UTP14C, UTP15, UTP20, UTP23,
UTP25, UTP4, UTP6, UVRAG, VAPA, VCAM1, VEZT, VKORC1L1, VMA21, VPS13D, VPS37A, VPS41, VPS4B, VPS8, VRK3, WDPCP, WDR25, WDR45B, WDR74, WLS, WRN, XIAP, XIRP2, XPC, XPNPEP1,
XRCC5, XRN2, YAE1, YAF2, YEATS2, YIF1A, YIPF5, YLPM1, YWHAB, YY1AP1, ZBTB1, ZBTB10, ZBTB35, ZC3H14, ZC3H3, ZC3H7A, ZCCHC7, ZDHHC13, ZDHHC17, ZFAND1, ZFR, ZFYVE16, ZMYM5, ZNF12, ZNF143,
ZNF185, ZNF207, ZNF23, ZNF260, ZNF267, ZNF274, ZNF277, ZNF280D, ZNF335, ZNF346, ZNF397, ZNF398, ZNF426, ZNF45, ZNF451, ZNF507, ZNF512, ZNF516, ZNF551, ZNF557, ZNF558, ZNF593, ZNF607, ZNF638, ZNF655,
ZNF791, ZNF878, ZNF880, ZNHIT6, ZNRF2, ZPR1, ZRANB3, ZW10, ZXDC

Gene list: PMC4165371-13073 2014 59 MOESM4 ESM.xlsx-COPD Muscle SAM 2Class unpaired-Up-regulated Genes FDR 5 In Vastus Muscle From COPD Patients Compared To Matched Controls
Study: PMC4165371
